microRNA set: low-density lipoprotein particle receptor binding (GO:0050750)
Species: Mus musculus
Database: miEAA, GO Annotations indirect mature

microRNAs (49):
- mmu-miR-1968-5p
- mmu-miR-30a-5p
- mmu-miR-758-3p
- mmu-miR-297a-5p
- mmu-miR-106a-5p
- mmu-miR-30c-5p
- mmu-miR-362-5p
- mmu-miR-340-5p
- mmu-miR-30d-5p
- mmu-miR-20a-5p
- mmu-miR-1894-5p
- mmu-miR-124-3p
- mmu-miR-185-5p
- mmu-miR-19b-3p
- mmu-miR-153-3p
- mmu-miR-30b-5p
- mmu-miR-344e-3p
- mmu-miR-7b-5p
- mmu-miR-3102-3p
- mmu-miR-466p-3p
- mmu-miR-882
- mmu-miR-384-5p
- mmu-miR-30e-5p
- mmu-miR-410-3p
- mmu-miR-3473c
- mmu-miR-324-3p
- mmu-miR-741-3p
- mmu-miR-135a-5p
- mmu-miR-34a-5p
- mmu-miR-466c-3p
- mmu-let-7b-5p
- mmu-miR-3473a
- mmu-miR-15a-5p
- mmu-miR-376a-3p
- mmu-miR-17-5p
- mmu-miR-5135
- mmu-miR-223-3p
- mmu-miR-200b-3p
- mmu-miR-26a-5p
- mmu-miR-16-5p
- mmu-miR-883b-5p
- mmu-miR-34b-5p
- mmu-miR-122-5p
- mmu-miR-466b-3p
- mmu-miR-344d-3p
- mmu-miR-301b-3p
- mmu-miR-541-5p
- mmu-miR-24-3p
- mmu-miR-5098
